GOBP_GMP_CATABOLIC_PROCESS
Mus musculus, MSigDB 2026.2.Mm, GO biological process

GMP catabolic process

Exact source: GO:0046038

Members (11):
Gda, Gmpr2, Hprt1, Nt5c, Nt5c2, Nt5m, Pnp, Uox, Urad, Urah, Xdh
